Organism: Mus musculus
Source: miEAA, miRTarBase mature

microRNAs (1):
mmu-miR-24-3p

microRNA set: Lmbr1
